ileum
Homo sapiens, Harmonizome dataset TISSUES Curated Tissue Protein Expression Evidence Scores

The last division of the small intestine extending between the jejunum and large intestine. (BRENDA Tissue and Enzyme Source Ontology, BTO_0000620)

Set type: tissue
Association: protein-tissue associations by integrating evidence from manual literature curation
Measurement: association by literature curation

Genes (49):
- B3GNT6 (UDP-GlcNAc:betaGal beta-1,3-N-acetylglucosaminyltransferase 6)
- BANK1 (B cell scaffold protein with ankyrin repeats 1)
- C14orf119 (chromosome 14 open reading frame 119)
- CDC42EP4 (CDC42 effector protein 4)
- CDHR3 (cadherin related family member 3)
- CHN2 (chimerin 2)
- CIDEB (cell death inducing DFFA like effector b)
- COG4 (component of oligomeric golgi complex 4)
- CREB3L3 (cAMP responsive element binding protein 3 like 3)
- CTSC (cathepsin C)
- CTSZ (cathepsin Z)
- DCAF10 (DDB1 and CUL4 associated factor 10)
- DENND1C (DENN domain containing 1C)
- DHX35 (DEAH-box helicase 35)
- FABP6 (fatty acid binding protein 6)
- FAM111A (FAM111 trypsin like peptidase A)
- FAM13A (family with sequence similarity 13 member A)
- GUCA2A (guanylate cyclase activator 2A)
- HCK (HCK proto-oncogene, Src family tyrosine kinase)
- HHLA2 (HHLA2 member of B7 family)
- HKDC1 (hexokinase domain containing 1)
- MAGI3 (membrane associated guanylate kinase, WW and PDZ domain containing 3)
- MARCHF1 (membrane associated ring-CH-type finger 1)
- METTL25 (methyltransferase like 25)
- MFN1 (mitofusin 1)
- MLLT6 (MLLT6, PHD finger containing)
- NAALADL1 (N-acetylated alpha-linked acidic dipeptidase like 1)
- NABP1 (nucleic acid binding protein 1)
- PAG1 (phosphoprotein membrane anchor with glycosphingolipid microdomains 1)
- PEX26 (peroxisomal biogenesis factor 26)
- PID1 (phosphotyrosine interaction domain containing 1)
- PLA2G2A (phospholipase A2 group IIA)
- POF1B (POF1B actin binding protein)
- PPP4R3A (protein phosphatase 4 regulatory subunit 3A)
- RNF20 (ring finger protein 20)
- SLC10A2 (solute carrier family 10 member 2)
- SLC13A1 (solute carrier family 13 member 1)
- SLITRK6 (SLIT and NTRK like family member 6)
- SP110 (SP110 nuclear body protein)
- SUSD2 (sushi domain containing 2)
- TERF2IP (TERF2 interacting protein)
- TM4SF20 (transmembrane 4 L six family member 20)
- TMEM260 (transmembrane protein 260)
- TMIGD1 (transmembrane and immunoglobulin domain containing 1)
- TTC38 (tetratricopeptide repeat domain 38)
- VIRMA (vir like m6A methyltransferase associated)
- VPS35 (VPS35 retromer complex component)
- VSIG10 (V-set and immunoglobulin domain containing 10)
- YTHDF1 (YTH N6-methyladenosine RNA binding protein F1)
